Organism: Mus musculus
Source: Enrichr library WikiPathways 2016
Set type: genes taking part in a curated pathway
Resource: http://www.wikipathways.org/index.php/Download_Pathways

Genes (13):
- Prkcb (protein kinase C, beta)
- Htr2a (5-hydroxytryptamine (serotonin) receptor 2A)
- Nlgn1 (neuroligin 1)
- Htr1a (5-hydroxytryptamine (serotonin) receptor 1A)
- Plcd4 (phospholipase C, delta 4)
- Grin2d (glutamate receptor, ionotropic, NMDA2D (epsilon 4))
- Plek (pleckstrin)
- Crhr1 (corticotropin releasing hormone receptor 1)
- Htr2c (5-hydroxytryptamine (serotonin) receptor 2C)
- Fos (Fos proto-oncogene, AP-1 transcription factor subunit)
- Crh (corticotropin releasing hormone)
- Ppp3ca (protein phosphatase 3, catalytic subunit, alpha isoform)
- Arc (activity regulated cytoskeletal-associated protein)

Gene list: Serotonin and anxiety-related events Mus musculus WP2140
